Organism: Homo sapiens
Source: GeneSigDB
Tissue: Leukemia
Study organism: Human
Platform: affy_HuGeneFL
Source paper: PMID 14585372, Table21

Genes (12):
- AP2M1 (adaptor related protein complex 2 subunit mu 1)
- BCLAF1 (BCL2 associated transcription factor 1)
- CCNI (cyclin I)
- CCT5 (chaperonin containing TCP1 subunit 5)
- EEF1A2 (eukaryotic translation elongation factor 1 alpha 2)
- ESD (esterase D)
- GYS1 (glycogen synthase 1)
- NUP205 (nucleoporin 205)
- PCMT1 (protein-L-isoaspartate (D-aspartate) O-methyltransferase)
- PLOD1 (procollagen-lysine,2-oxoglutarate 5-dioxygenase 1)
- PSAP (prosaposin)
- PSMB7 (proteasome 20S subunit beta 7)

Signature: Leukemia_Tipping03_13genes
Table 2. Genes induced or repressed by exposure to 1 ?M imatinib in KCL22?
